Organism: Homo sapiens
Source: Gene Ontology annotations
Aspect: cellular component
Evidence codes: IBA biological aspect of ancestor; IEA electronic annotation; ISS sequence or structural similarity

Genes annotated directly (6):
- ADGRV1 (adhesion G protein-coupled receptor V1): part of, ISS
- PDZD7 (PDZ domain containing 7): part of, ISS; IBA; IEA
- USH1C (USH1 protein network component harmonin): part of, IBA
- USH2A (usherin): part of, ISS; IEA
- VEZT (vezatin, adherens junctions transmembrane protein): part of, ISS
- WHRN (whirlin): part of, ISS; IBA; IEA

GO term: stereocilia ankle link complex
A complex of proteins that connect growing stereocilia in developing cochlear hair cells, composed of Vlgr1, usherin, vezatin, and whirlin.
Identifier: GO:0002142
Parent terms: is a protein-containing complex; part of stereocilia ankle link
